Organism: Homo sapiens
Source: Harmonizome dataset DisGeNET Gene-Disease Associations
Set type: disease
Association: gene-disease associations curated from genetic association studies
Measurement: genetic association by data aggregation from genome-wide association and other genetic association studies

Genes (42):
CDKN2B, NCOA2, DNASE1, IGFBP7, IL3, COMMD3-BMI1, CT45A2, KMT2B, MRPL28, YY1, CSF3, LRPPRC, IGH, KAT6A, ABCB1, DLL1, BCR, NUP98, MTTP, CCNA1, MPO, IL6, CD33, WT1, FLT3,
ANPEP, ETV6, KIT, BMI1, ABL1, BAALC, CD79A, CSF2, IL6ST, KMT2D, CD34, ERG, HOXA9, PSMB6, NXT1, KMT2A, SUB1

Set: Acute Biphenotypic Leukemia
Link: https://www.disgenet.org/browser/0/1/0/C0023464
